SALL1 (spalt like transcription factor 1)
Homo sapiens, ChEA3 tissue library, breast

Content: genes co-expressed with the factor in samples of this tissue

Co-expressed genes (300):
ARSL UGT2B7 IGF2BP1 CYP2C18 ALDH1A1 EYA4 OGDHL HOXA10 MTND4P20 ITM2C MTTP MTNR1A RP13-644M16.5 RPSAP70 RP11-400G3.5 ADH1C RP11-407N17.3 CPN1 KLKB1 F11 SLC10A1 CDCA7 CYP2E1 ITIH4 PRAP1
ASPDH F2 BAAT VTN ADH6 APOB PDPN CFHR5 APOA1 GJB1 CPB2 SERPINC1 SLC2A2 CYP2C9 SLC22A7 ITIH2 CFHR2 GC KNG1 RP4-608O15.3 AHSG APOH F13B APOC3 RP11-468N14.3
TTR PAH C9 ALB ANGPTL3 APOA5 ADH1A ALDOB AFM SLC38A4 FETUB C8A OTC HAO1 HSD17B6 APCS UGT1A9 AMBP C4BPA FGL1 MBL2 MAT1A HAO2 SLC17A1 SERPIND1
HRG SLC22A1 PLG CYP3A4 APOA4 C8B SLCO1B1 FGA NR1H4 CYP2C8 UGT1A4 POU3F3 UGT2B10 ITIH3 GSTA2 AGXT ITIH1 ACOT12 G6PC1 CFHR4 HOXD13 FYTTD1P1 SERPINA7 AADAC AC254560.1
SLC25A47 CYP4A22 C6 DPYS AKR1C4 HABP2 GDF2 PLGLA CYP4A11 FTCD BHMT CYP1A2 FABP1 IGFALS CREB3L3 COL26A1 SMLR1 PROC APOF CRYAA RP1-81D8.4 GCGR F9 SRD5A2 CFHR3
APOA2 A1CF INHBC SDS RTP3 SERPINF2 TFR2 C3P1 ASGR2 ADH4 HGFAC DMGDH TRIM71 FGG PLS3 FGB HMGA2 SLC6A1 HP CDH17 CYP2D6 CH507-152C13.3 TRPC6 GYS2 PCK1
SERPINA11 ETNPPL CYP8B1 HPX ANGPTL6 SARDH ACSM5 C5 SERPINA4 ABCB4 PON1 ABCG8 HAAO TDO2 HJV SULT2A1 PAX8 ID3 OIT3 CFHR1 EN2 HOXB6 HAL SLC17A2 PROZ
PLGLB2 CYP2A13 PKLR DASS-161H22.6 PRSS35 TNNC1 SLIT2 SLC38A3 SLC39A5 DAPK1 HSD11B1 ORM1 CALCB MOXD1 UGT2B27P MASP1 SEMA4G CTH RP11-445P17.6 IRS4 AC009963.3 HOXA9 A1BG CLRN3 PAX2
RP11-11A9.1 NR1I2 MOGAT2 KIRREL1 HPR PSAT1 DAB1 UGT1A3 FGF18 APOM MYH10 CRYGD PLBD1 PIPOX PRRX2 ABCB11 LAMC1 BHMT2 SOX17 RP11-53M11.5 RP6-24A23.6 AP1S2 SEMA3D APOC4-APOC2 ID4
GNMT RP11-501C14.7 F12 CYP2C19 GLYCTK ZNF511-PRAP1 ALDH8A1 LRCH2 RP11-807H22.5 SPRY2 CTD-2114J12.1 HKDC1 POGLUT2 CENPV SLC28A1 GNAI1 CYP4F2 TM4SF5 LDHB POU4F1 IGF2BP2 DBIP2 ZAR1 KLHL14 HNF1B
CLDN2 GLIS3 IGFBP1 RCC2P6 HNF4A GBA3 MASP2 HOXD11 ETV5 CYP2B6 MGAT3 CALCRL EFNA2 HOXA10-HOXA9 ONECUT1 BCAT1 MSX1 LIN28B TTPA CCDC181 RHEX SLC47A1 FZD5 PZP VLDLR
AC243734.1 FCN3 AC007326.9 CFI ASRGL1 MAL AGXT2 TM6SF2 UGT2B15 GLYAT LEFTY1 GDF7 ACMSD BEND4 HS6ST1 FUOM GUCA2B KDM8 PREX2 UGT2A3 GLYATL1 SAA4 SMO APOC2 BTBD3
